Curated Gene Ontology annotations of one organism
Evidence codes: IPI physical interaction; ISS sequence or structural similarity

chitin-based cuticle development (biological process, GO:0040003)
- amd (3,4-dihydroxyphenylacetaldehyde synthase 2): involved in, ISS

cuticle development (biological process, GO:0042335)
- amd: involved in, ISS

cytoplasm (cellular component, GO:0005737)
- anon-37Cs (Protein anon-37Cs): located in, ISS

3,4-dihydroxyphenylacetaldehyde synthase activity (molecular function, GO:0106425)
- amd: enables, ISS

5-hydroxy-L-tryptophan decarboxylase activity (molecular function, GO:0036467)
- Ddc (Aromatic-L-amino-acid decarboxylase): enables, ISS

L-dopa decarboxylase activity (molecular function, GO:0036468)
- Ddc: enables, ISS

alcohol dehydrogenase (NAD+) activity (molecular function, GO:0004022)
- Adh (Alcohol dehydrogenase): enables, ISS

identical protein binding (molecular function, GO:0042802)
- Adh: enables, IPI with UniProtKB:P10807 PMID:22741949

Organism: Scaptodrosophila lebanonensis
